Set: mat2a
Species: Homo sapiens
Database: Harmonizome dataset GeneRIF Biological Term Annotations
Description: methionine adenosyltransferase II, alpha. The protein encoded by this gene catalyzes the production of S-adenosylmethionine (AdoMet) from methionine and ATP. AdoMet is the key methyl donor in cellular processes. [provided by RefSeq, Jun 2011] (NCBI Entrez Gene Database, 4144)
Set type: biological term
Association: gene-biological term associations from literature-supported statements describing functions of genes
Measurement: association by literature curation

Genes (12):
IGF1, HIF1A, MAT2A, PSEN1, JUN, BACE1, NFKB1, APP, TNF, HMOX1, MAT2B, MAT1A
